basophil activation involved in immune response
Mus musculus, Gene Ontology annotations

A change in morphology and behavior of a basophil resulting from exposure to a cytokine, chemokine, soluble factor, or to (at least in mammals) an antigen which the basophil has specifically bound via IgE bound to Fc-epsilonRI receptors, leading to the initiation or perpetuation of an immune response.

Identifier: GO:0002276
Parent terms: is a leukocyte activation involved in immune response; is a basophil activation; part of myeloid cell activation involved in immune response
Child terms with annotated genes: basophil degranulation (1)
Aspect: biological process
Evidence codes: IBA biological aspect of ancestor; IEA electronic annotation; IMP mutant phenotype; ISO sequence orthology

Genes annotated directly (2):
- Enpp3 (ectonucleotide pyrophosphatase/phosphodiesterase 3): involved in, IMP PMID:25692702
- Kars1 (lysyl-tRNA synthetase 1): involved in, IBA; ISO; IEA

Further genes annotated to more specific terms (1):
Pi4k2a
